# PD232916

Organism: Homo sapiens
Source: Probes & Drugs

Targets (9):
- FFP: biochemical pActivity 4.6
- LMNA (lamin A/C): biochemical pActivity 4.85
- RORC (RAR related orphan receptor C): biochemical pActivity 4.45
- RECQL (RecQ like helicase): biochemical pActivity 4.4
- KDM4E (lysine demethylase 4E): biochemical pActivity 5.5
- MAPT (microtubule associated protein tau): biochemical pActivity 4.7
- HTT (huntingtin): biochemical pActivity 5.5
- ALDH1A1 (aldehyde dehydrogenase 1 family member A1): biochemical pActivity 4.62
- AMPC: biochemical pActivity 4.0
